# Human Inh L1-5 VIP CD27-AS1

Organism: Homo sapiens
Source: Enrichr library Allen Brain Atlas 10x scRNA 2021
Set type: marker genes of a cell type
Resource: https://portal.brain-map.org/

Up-regulated or higher (37):
ALDH7A1 ANKFN1 ATN1 CCNG2 DLGAP3 DLX1 DLX2 DSEL EPHA5-AS1 FOXG1 FOXG1-AS1 GK5 HTATSF1 ILK KCTD13 LOC105378775 LOC105378912 METAP1D N4BP2 NAP1L3 NR2F1 PCDH19 PDIA2 PER3 POT1-AS1
PPM1F PRRC2B RAB37 RAB8B RPL13AP5 RPL30 RPS15A SLC9A2 SMAD9 TSTD3P USP11 ZNF789

Down-regulated or lower (44):
APBB2, ARID5B, B3GALT1, BCL11A, BICDL1, BRINP3, CDKL5, CLVS2, CNTN3, CTTNBP2, DLGAP2, DOCK7, DPP6, ENOX1, EXT1, FBN1, FHIT, FMN1, IFT20, ITPR1, KCNQ5, LRRC8B, MEIS2, MGAT4C, MIR124-2HG,
NFASC, OSBP2, PDE10A, PKD1L1, PLEKHA1, PPARGC1A, PPM1L, PRICKLE2, RASGRF1, RBMS1, RNF24, RPS6KA3, SHC3, SHISA9, SLC8A1, SMC3, TENM4, TM9SF4, ZSWIM6
